# mmu-miR-217

Organism: Mus musculus
Source: miRecords validated targets

Validated targets (1):
- Runx2 (runt related transcription factor 2): PMID 21628588
